aspartic-type peptidase activity
Mus musculus, Gene Ontology annotations

Catalysis of the hydrolysis of peptide bonds in a polypeptide chain by a mechanism in which a water molecule bound by the side chains of aspartic residues at the active center acts as a nucleophile.

Identifier: GO:0070001
Parent terms: is a peptidase activity
Child terms with annotated genes: aspartic-type endopeptidase activity (30)
Aspect: molecular function
Evidence codes: IDA direct assay; IMP mutant phenotype

Genes annotated directly (2):
- Astl (astacin like metalloendopeptidase): enables, IDA PMID:22472438
- Ctsd (cathepsin D): enables, IMP (has input UniProtKB:P02649) PMID:16997486

Further genes annotated to more specific terms (29):
Sppl2b, Sppl2c, H13, Ctse, Nrip2, Sppl2a, Psen2, Pgc, Ren1, Psen1, Ddi1, Bace2, Casp3, Nrip3, Sva, Casp7, Cntnap5a, Cym, Asprv1, Clec4a3, Ncstn, Bace1, Ddi2, Sval2, Pepf,
Sppl3, Napsa, Ren2, Pip
